late endosome to vacuole transport
Candida tropicalis MYA-3404, Gene Ontology annotations

The directed movement of substances from late endosomes to the vacuole. In yeast, after transport to the prevacuolar compartment, endocytic content is delivered to the late endosome and on to the vacuole. This pathway is analogous to endosome to lysosome transport.

Identifier: GO:0045324
Parent terms: is a vacuolar transport; is a vesicle-mediated transport
Aspect: biological process
Evidence codes: IEA electronic annotation

Genes annotated directly: acts upstream of or within, IEA (4):
BRO1, PEP7, VPS4, SNF7
